# ovca

Organism: Homo sapiens
Source: Harmonizome dataset GeneRIF Biological Term Annotations
Set type: biological term
Association: gene-biological term associations from literature-supported statements describing functions of genes
Measurement: association by literature curation

Genes (13):
BAD, CAPN1, CUL9, HBEGF, MET, OMA1, OPA1, PPM1D, SMAD1, SMAD4, SMAD5, TP53, TP73
